double-strand break repair via homologous recombination (GO:0000724)
Caenorhabditis elegans, WormEnrichr library GO Biological Process GeneRIF

Set type: genes linked to the term through PubMed papers that mention both

Genes (9):
- sun-1 (Sun domain-containing protein 1)
- lem-3 (Ankyrin repeat and LEM domain-containing protein 1 homolog)
- smc-3 (Structural maintenance of chromosomes protein 3)
- helq-1 (Helicase POLQ-like)
- him-6 (RecQ-like DNA helicase blm-1)
- slx-1 (Structure-specific endonuclease subunit SLX1 homolog)
- mus-81 (Crossover junction endonuclease MUS81)
- brc-1 (Breast cancer type 1 susceptibility protein homolog;RING-type E3 ubiquitin transferase BRCA1)
- mre-11 (Double-strand break repair protein mre-11)
